Disease: Aicardi-Goutieres syndrome 1
Species: Homo sapiens
Database: GenCC gene-disease validity submissions
Identifier: MONDO:0009165

Genes (1):
- TREX1 (three prime repair exonuclease 1): strong (autosomal dominant, Genomics England PanelApp); strong (autosomal recessive, Genomics England PanelApp); strong (autosomal recessive, Labcorp Genetics (formerly Invitae)) PMID:15254239 PMID:16845398; definitive (autosomal recessive, G2P) PMID:16845398 PMID:17357087; 2 more
